anaphase-promoting complex-dependent catabolic process
Candidozyma auris, Gene Ontology annotations

The chemical reactions and pathways resulting in the breakdown of a protein or peptide by hydrolysis of its peptide bonds, initiated by the covalent attachment of ubiquitin, with ubiquitin-protein ligation catalyzed by the anaphase-promoting complex, and mediated by the proteasome.

Identifier: GO:0031145
Synonyms: anaphase-promoting complex-dependent proteasomal ubiquitin-dependent protein breakdown; anaphase-promoting complex-dependent proteasomal ubiquitin-dependent protein catabolic process; anaphase-promoting complex-dependent proteasomal ubiquitin-dependent protein catabolism; anaphase-promoting complex-dependent proteasomal ubiquitin-dependent protein degradation; APC-dependent proteasomal ubiquitin-dependent protein catabolic process; APC-dependent proteasomal ubiquitin-dependent protein catabolism
Parent terms: is a proteasome-mediated ubiquitin-dependent protein catabolic process
Aspect: biological process
Evidence codes: IEA electronic annotation

Genes annotated directly (3):
- B9J08_002645: acts upstream of or within, IEA
- CJI97_002698: acts upstream of or within, IEA
- B9J08_001647: acts upstream of or within, IEA
